microRNA set: integrated stress response signaling (GO:0140467)
Species: Mus musculus
Database: miEAA, GO Annotations indirect mature

microRNAs (8):
- mmu-miR-290a-5p
- mmu-miR-292a-5p
- mmu-miR-3110-5p
- mmu-miR-3112-5p
- mmu-miR-34b-5p
- mmu-miR-376b-3p
- mmu-miR-5125
- mmu-miR-694
